AHNAK2 (Homo sapiens): relations recorded in curated interaction databases

AHNAK2 interacts with AATK (IntAct/BioGRID) [PMID 35384245]; ABLIM2 (BioGRID) [PMID 32296183]; ACE2 (BioGRID) [PMID 34709727]; ACTR1A (IntAct/BioGRID) [PMID 30021884]; AGPAT1 (BioGRID) [PMID 33961781]; AGR2 (BioGRID) [PMID 30575818]; ANPEP (BioGRID) [PMID 34709727]; ANXA2 (IntAct/BioGRID) [PMID 28514442, 33961781, 35977942]; ARMC10 (BioGRID) [PMID 33961781]; ASGR1 (IntAct/BioGRID) [PMID 32296183]; BSG (BioGRID) [PMID 34709727]; C18orf21 (BioGRID) [PMID 33961781]; C1QL4 (IntAct/BioGRID) [PMID 28514442]; C3orf52 (IntAct/BioGRID) [PMID 32296183]; CAV1 (BioGRID) [PMID 34079125]; CDK9 (BioGRID) [PMID 26209609]; CERS2 (BioGRID) [PMID 33961781]; CES1 (IntAct) [PMID 32296183]; CFTR (IntAct) [PMID 36012204]; CHMP4B (BioGRID) [PMID 31586073]; CIT (BioGRID) [PMID 31586073]; CLTA (BioGRID) [PMID 34079125]; CPPED1 (BioGRID) [PMID 35831314]; CSF3 (BioGRID) [PMID 33961781]; CSNK2A2 (BioGRID) [PMID 33961781].
AHNAK2 interacts with CTSA (BioGRID) [PMID 32296183]; CYB5B (IntAct/BioGRID) [PMID 32296183]; CYBC1 (IntAct/BioGRID) [PMID 32296183]; DDR1 (IntAct/BioGRID) [PMID 35384245]; DEFB131A (BioGRID) [PMID 33961781]; DUSP23 (IntAct/BioGRID) [PMID 28514442]; DYNC1I2 (BioGRID) [PMID 26344197]; DYRK1A (BioGRID) [PMID 30979931]; ECT2 (BioGRID) [PMID 31586073]; EFTUD2 (BioGRID) [PMID 28515276]; EMC1 (BioGRID) [PMID 27342126]; EMILIN1 (BioGRID) [PMID 33961781]; EPHA3 (IntAct/BioGRID) [PMID 35384245]; FAM120AOS (BioGRID) [PMID 33961781]; FAM3C (IntAct/BioGRID) [PMID 32296183]; FKBP11 (IntAct/BioGRID) [PMID 28514442, 33961781]; FLACC1 (BioGRID) [PMID 33961781]; FMR1 (IntAct) [PMID 32525608]; GABARAPL1 (IntAct/BioGRID) [PMID 25416956, 32296183]; GABARAPL2 (IntAct/BioGRID) [PMID 25416956]; GBF1 (BioGRID) [PMID 31519766]; GJB7 (IntAct/BioGRID) [PMID 28514442, 33961781]; GLRX3 (IntAct/BioGRID) [PMID 28514442]; GOLGA1 (BioGRID) [PMID 34079125]; GOT1 (BioGRID) [PMID 33961781].
AHNAK2 interacts with GRB10 (BioGRID) [PMID 33961781]; HDAC2 (BioGRID) [PMID 30737378]; HSPA1A (BioGRID) [PMID 32687490]; HSPA1B (BioGRID) [PMID 32687490]; HSPA7 (BioGRID) [PMID 32687490]; HSPA8 (BioGRID) [PMID 32687490]; HUWE1 (IntAct/BioGRID) [PMID 26496610]; IFITM3 (BioGRID) [PMID 34709727]; IGFBP5 (IntAct/BioGRID) [PMID 32296183]; ISG15 (BioGRID) [PMID 33024031]; JSRP1 (IntAct/BioGRID) [PMID 26186194, 28514442]; KDR (IntAct/BioGRID) [PMID 35384245]; KIF14 (BioGRID) [PMID 31586073]; KIF20A (BioGRID) [PMID 31586073]; KIF23 (BioGRID) [PMID 31586073]; KRT10 (BioGRID) [PMID 22939629]; LAMP1 (BioGRID) [PMID 34079125]; LCK (BioGRID) [PMID 34079125]; LMO2 (IntAct/BioGRID) [PMID 28514442, 33961781]; LYN (BioGRID) [PMID 34079125]; MBNL1 (BioGRID) [PMID 33961781]; MIPEP (BioGRID) [PMID 35831314]; MKNK1 (BioGRID) [PMID 33961781]; MMGT1 (BioGRID) [PMID 27342126]; MYC (IntAct/BioGRID) [PMID 21150319, 29467282].
AHNAK2 interacts with NAA10 (BioGRID) [PMID 26344197]; NAA40 (BioGRID) [PMID 33916271]; NCSTN (IntAct/BioGRID) [PMID 28514442]; NR3C1 (BioGRID) [PMID 31182584]; NRP1 (BioGRID) [PMID 34709727]; NRSN1 (BioGRID) [PMID 33961781]; NUDT14 (BioGRID) [PMID 33961781]; NUP43 (BioGRID) [PMID 26912792]; OMP (BioGRID) [PMID 33961781]; PCK2 (IntAct/BioGRID) [PMID 28514442, 33961781]; PDGFRA (IntAct/BioGRID) [PMID 35384245]; PFN1 (BioGRID) [PMID 34079125]; PHF11 (BioGRID) [PMID 33961781]; PHLPP1 (BioGRID) [PMID 33397691]; PINK1 (BioGRID) [PMID 33961781]; PLOD2 (BioGRID) [PMID 35831314]; PML (BioGRID) [PMID 34795231]; PRAP1 (IntAct/BioGRID) [PMID 32296183]; PSMD14 (BioGRID) [PMID 22863883]; PYCR2 (IntAct/BioGRID) [PMID 26186194, 28514442, 33961781]; RAB11A (BioGRID) [PMID 34079125]; RAB4A (BioGRID) [PMID 34079125]; RHOG (BioGRID) [PMID 31871319]; RHOT2 (BioGRID) [PMID 32877691]; RNF213 (IntAct/BioGRID) [PMID 30833792].
AHNAK2 interacts with RNF43 (BioGRID) [PMID 34702444]; ROR1 (IntAct/BioGRID) [PMID 35384245]; RPL3 (IntAct/BioGRID) [PMID 30021884]; SFN (IntAct/BioGRID) [PMID 36931259]; SIRT3 (BioGRID) [PMID 33961781]; SIX3 (BioGRID) [PMID 33961781]; SNX27 (BioGRID) [PMID 34315543]; SSUH2 (BioGRID) [PMID 33961781]; STAU1 (BioGRID) [PMID 36232890]; STX17 (BioGRID) [PMID 33961781]; STX6 (BioGRID) [PMID 34079125]; SUMO2 (BioGRID) [PMID 32786267]; TIPARP (BioGRID) [PMID 35439318]; TNFAIP8L2 (BioGRID) [PMID 26186194]; TNRC6A (BioGRID) [PMID 28813667]; TOMM70 (IntAct/BioGRID) [PMID 30021884]; TOP3B (BioGRID) [PMID 35748872]; TRIM67 (BioGRID) [PMID 36215168]; TSPO2 (IntAct/BioGRID) [PMID 32296183]; TXNL4B (BioGRID) [PMID 33961781]; UBIAD1 (IntAct/BioGRID) [PMID 32296183]; USP14 (IntAct/BioGRID) [PMID 28514442]; USP51 (BioGRID) [PMID 33961781]; VAMP3 (IntAct/BioGRID) [PMID 32296183]; VIRMA (BioGRID) [PMID 29507755].
AHNAK2 interacts with YWHAB (IntAct/BioGRID) [PMID 36931259]; YWHAG (IntAct/BioGRID) [PMID 36931259]; YWHAH (IntAct/BioGRID) [PMID 36931259]; ZC3HC1 (BioGRID) [PMID 33961781]; ZCCHC9 (BioGRID) [PMID 33961781]; ZDHHC23 (BioGRID) [PMID 33961781]; ZFPL1 (IntAct/BioGRID) [PMID 32296183]; ZNF284 (BioGRID) [PMID 33961781]; ZYX (BioGRID) [PMID 34079125].